GO term: Atg12 transferase activity
Species: Macaca mulatta
Database: Gene Ontology annotations
Description: Catalysis of the transfer of ATG12 from one protein to another via the reaction X-ATG12 + Y = Y-ATG12 + X, where both X-ATG12 and Y-ATG12 are covalent linkages.
Identifier: GO:0019777
Parent terms: is a ubiquitin-like protein transferase activity
Child terms with annotated genes: Atg12 conjugating enzyme activity (1)
Aspect: molecular function
Evidence codes: IEA electronic annotation

Genes annotated directly (1):
- ATG3 (autophagy related 3): enables, IEA

Further genes annotated to more specific terms (1):
ATG10
